Organism: Homo sapiens
Source: Human Phenotype Ontology gene annotations

Genes with this phenotype in their diseases (2):
- NEK1 (NIMA related kinase 1): Orofaciodigital syndrome type 2 (ORPHA:2751, very rare)
- PORCN (porcupine O-acyltransferase): Focal dermal hypoplasia (ORPHA:2092, occasional)

Phenotype: Adactyly
The absence of all phalanges of all the digits of a limb and the associated soft tissues.
Identifier: HP:0009776
Synonyms: Aphalangy
Parent terms: is a Finger aplasia; is a Absent toe; is a Transverse terminal limb defect
